# Inhibitory serpins (I-SPN)

Organism: Drosophila melanogaster
Source: FlyBase gene groups

Members (17):
- Spn28Da (Serpin 28Da)
- Spn88Ea (Serpin 88Ea)
- Spn27A (Serpin 27A)
- Spn77Ba (Serpin 77Ba)
- Spn42Db (Serpin 42Db)
- Spn28B (Serpin 28B)
- Spn43Aa (Serpin 43Aa)
- Spn42Da (Serpin 42Da)
- Spn42De (Serpin 42De)
- Spn42Dd (Serpin 42Dd)
- nec (necrotic)
- Spn28F (Serpin 28F)
- Spn38F (Serpin 38F)
- Spn88Eb (Serpin 88Eb)
- Spn55B (Serpin 55B)
- Spn42Dc (Serpin 42Dc)
- Spn28Dc (Serpin 28Dc)

Identifier: FBgg0000067
Parent terms: subgroup of Serpins (SPN)
